Transcription factor: ttk (tramtrack)
Species: Drosophila melanogaster
Database: TFLink, small-scale evidence

Targets (3):
- eve (even skipped): DNase I footprinting,inferred by curator [ORegAnno,REDfly]; PMID 20965965, 26578589, 1372245
- ftz (fushi tarazu): DNase I footprinting,inferred by curator [ORegAnno,REDfly]; PMID 20965965, 1640455, 26578589, 2001679
- tll (tailless): DNase I footprinting,inferred by curator [ORegAnno,REDfly]; PMID 20965965, 12128207, 26578589
